Cryptorchism MP:0002286
Mus musculus, Enrichr library MGI Mammalian Phenotype Level 4 2024

Set type: genes associated with a phenotype
Resource: http://www.informatics.jax.org/

Genes (24):
- Foxp3 (forkhead box P3)
- Ar (androgen receptor)
- Mecp2 (methyl CpG binding protein 2)
- Gnrh1 (gonadotropin releasing hormone 1)
- Hoxa10 (homeobox A10)
- Gnrhr (gonadotropin releasing hormone receptor)
- Nog (noggin)
- Scg5 (secretogranin V)
- Ret (ret proto-oncogene)
- Rxfp2 (relaxin/insulin-like family peptide receptor 2)
- Hmga2 (high mobility group AT-hook 2)
- Kctd13 (potassium channel tetramerisation domain containing 13)
- Hmgb2 (high mobility group box 2)
- Ptch1 (patched 1)
- Hoxa11 (homeobox A11)
- Dhh (desert hedgehog)
- Arb2a (ARB2 cotranscriptional regulator A)
- Dlg1 (discs large MAGUK scaffold protein 1)
- Insl3 (insulin-like 3)
- Lbr (lamin B receptor)
- Lhcgr (luteinizing hormone/choriogonadotropin receptor)
- Epha4 (Eph receptor A4)
- Lifr (LIF receptor alpha)
- Arid5b (AT-rich interaction domain 5B)
